positive regulation of mesenchymal stem cell differentiation
Bos taurus, Gene Ontology annotations

Any process that activates or increases the frequency, rate or extent of mesenchymal stem cell differentiation.

Identifier: GO:2000741
Parent terms: is a positive regulation of stem cell differentiation; is a regulation of mesenchymal stem cell differentiation
Regulates: positively regulates mesenchymal stem cell differentiation
Aspect: biological process
Evidence codes: IEA electronic annotation

Genes annotated directly (2):
- NR6A1 (nuclear receptor subfamily 6 group A member 1): involved in, IEA
- SOX9 (SRY-box transcription factor 9): involved in, IEA
